microRNA set: NONHSAG013249
Species: Homo sapiens
Database: miEAA, NPInter mature

microRNAs (7):
- hsa-miR-106a-3p
- hsa-miR-106b-3p
- hsa-miR-1298-5p
- hsa-miR-20b-3p
- hsa-miR-519d-3p
- hsa-miR-526b-3p
- hsa-miR-93-3p
